Cell type: Dorsal Excitatory Neuron 1, spinal cord
Species: Homo sapiens
Database: Human Reference Atlas ASCT+B tables
Located in: lumbar spinal cord dorsal horn
Organ: spinal cord
References: https://doi.org/10.1016/j.neuron.2023.01.007

Gene markers (3):
- COL6A2 (collagen type VI alpha 2 chain)
- MAFA (MAF bZIP transcription factor A)
- MYO10 (myosin X)
